Organism: Homo sapiens
Source: Enrichr library Rummagene signatures
Set type: gene sets mined from supplementary tables of open-access papers
Resource: https://rummagene.com/

Labelled down (25):
- CTSD (cathepsin D)
- APEX1 (apurinic/apyrimidinic endodeoxyribonuclease 1)
- ZNF148 (zinc finger protein 148)
- HSPA8 (heat shock protein family A (Hsp70) member 8)
- ANXA2P2 (annexin A2 pseudogene 2)
- S100A8 (S100 calcium binding protein A8)
- CTNNA1 (catenin alpha 1)
- FLNB (filamin B)
- ZNF346 (zinc finger protein 346)
- S100A7 (S100 calcium binding protein A7)
- S100A9 (S100 calcium binding protein A9)
- S100A7P3 (S100 calcium binding protein A7 pseudogene 3)
- S100A7A (S100 calcium binding protein A7A)
- HNRNPD (heterogeneous nuclear ribonucleoprotein D)
- STIP1 (stress induced phosphoprotein 1)
- ANXA2 (annexin A2)
- MYH9 (myosin heavy chain 9)
- LYAR (Ly1 antibody reactive)
- HSPH1 (heat shock protein family H (Hsp110) member 1)
- HNRNPH1 (heterogeneous nuclear ribonucleoprotein H1)
- CTNND1 (catenin delta 1)
- CKB (creatine kinase B)
- PDIA3 (protein disulfide isomerase family A member 3)
- TRIM28 (tripartite motif containing 28)
- HNRNPU (heterogeneous nuclear ribonucleoprotein U)

Gene list: PMC8093144-Table 3.docx-0-Table-3 Presumptive AR Cofactors In AR Pull-Down Proteins
Study: PMC8093144
